# Death, Sudden, Cardiac

Organism: Homo sapiens
Source: Enrichr library PhenGenI Association 2021
Set type: genes mapped to variants associated with a trait
Resource: https://www.ncbi.nlm.nih.gov/gap/phegeni

Genes (74):
LAMA1 CASC17 MN1 AP1G2 TTC4P1 TRQ-TTG9-1 ARL5B FLRT2 KLF12 ZNF385B CALM2P1 CLXN ARL4A MIR1973 MAML2 DEGS2 PKIA HSPE1P20 RAP1GAP2 SNAI2 SCML2P1 OCM2 RPS15AP20 LRP12 HMGN1P19
UPP2 MARCHF10 CDH4 PHLDA1 RPL15P22 TMEFF2 SIN3A LETR1 PLEKHG7 GALC RBMX2P4 HMGB1P11 LINC01619 CLLU1 RPL3 LINC02393 PDGFB ATF1 ESR1 RNY1P5 ACYP2 PARP4 CHL1 YTHDC2 RPL26P5
FTH1P5 RPL23P9 TRMT112P1 RNA5SP404 GRIN2A HIGD1AP18 KCTD1 BAZ2B DCN ACVR1 CHRNB4 RSPH6A CCDC179 RMST TANC1 FMO4 GALNT13 KCNN2 RPL10P13 LOC102724814 CLSTN2 GRIA1 MIR8054 PLCE1
